Gene list: mir498
Organism: Homo sapiens
Source: Harmonizome dataset GeneRIF Biological Term Annotations
Set type: biological term
Association: gene-biological term associations from literature-supported statements describing functions of genes
Measurement: association by literature curation
microRNA 498. microRNAs (miRNAs) are short (20-24 nt) non-coding RNAs that are involved in post-transcriptional regulation of gene expression in multicellular organisms by affecting both the stability and translation of mRNAs. miRNAs are transcribed by RNA polymerase II as part of capped and polyadenylated primary transcripts (pri-miRNAs) that can be either protein-coding or non-coding. The primary transcript is cleaved by the Drosha ribonuclease III enzyme to produce an approximately 70-nt stem-loop precursor miRNA (pre-miRNA), which is further cleaved by the cytoplasmic Dicer ribonuclease to generate the mature miRNA and antisense miRNA star (miRNA*) products. The mature miRNA is incorporated into a RNA-induced silencing complex (RISC), which recognizes target mRNAs through imperfect base pairing with the miRNA and most commonly results in translational inhibition or destabilization of the target mRNA. The RefSeq represents the predicted microRNA stem-loop. [provided by RefSeq, Sep 2009] (NCBI Entrez Gene Database, 574460)

Genes (3):
MIR498, TERT, MIR320D1
